Organism: Mus musculus
Source: Enrichr library MGI Mammalian Phenotype 2017
Set type: genes associated with a phenotype

Genes (68):
- Krt71 (keratin 71)
- Ccdc3 (coiled-coil domain containing 3)
- Ercc1 (excision repair cross-complementing rodent repair deficiency, complementation group 1)
- Chd2 (chromodomain helicase DNA binding protein 2)
- Lmna (lamin A)
- Ptpn11 (protein tyrosine phosphatase, non-receptor type 11)
- Ap1s2 (adaptor-related protein complex 1, sigma 2 subunit)
- Ppard (peroxisome proliferator activator receptor delta)
- INS
- Plin2 (perilipin 2)
- Arhgap5 (Rho GTPase activating protein 5)
- Sra1 (steroid receptor RNA activator 1)
- Hells (helicase, lymphoid specific)
- Sqstm1 (sequestosome 1)
- Dhcr24 (24-dehydrocholesterol reductase)
- Cdkal1 (CDK5 regulatory subunit associated protein 1-like 1)
- Sirt7 (sirtuin 7)
- Cidec (cell death-inducing DFFA-like effector c)
- Cby1 (chibby family member 1, beta catenin antagonist)
- Sh3kbp1 (SH3-domain kinase binding protein 1)
- Serpine1 (serine (or cysteine) peptidase inhibitor, clade E, member 1)
- Lypd3 (Ly6/Plaur domain containing 3)
- Sh3pxd2b (SH3 and PX domains 2B)
- Atm (ataxia telangiectasia mutated)
- Acacb (acetyl-Coenzyme A carboxylase beta)
- Sertad2 (SERTA domain containing 2)
- Tgfb1 (transforming growth factor, beta 1)
- Brca1 (breast cancer 1, early onset)
- Kcnj11 (potassium inwardly rectifying channel, subfamily J, member 11)
- Zmpste24 (zinc metallopeptidase, STE24)
- Polg (polymerase (DNA directed), gamma)
- Efemp1 (epidermal growth factor-containing fibulin-like extracellular matrix protein 1)
- Phf2 (PHD finger protein 2)
- Plin1 (perilipin 1)
- Dsg4 (desmoglein 4)
- Cav1 (caveolin 1, caveolae protein)
- Fbn1 (fibrillin 1)
- Rln3 (relaxin 3)
- Rassf9 (Ras association (RalGDS/AF-6) domain family (N-terminal) member 9)
- Dsg3 (desmoglein 3)
- Cisd2 (CDGSH iron sulfur domain 2)
- Lipa (lipase A, lysosomal acid type)
- Fmo5 (flavin containing monooxygenase 5)
- Fabp5 (fatty acid binding protein 5, epidermal)
- Twist2 (twist basic helix-loop-helix transcription factor 2)
- Trp53 (transformation related protein 53)
- Bub1b (BUB1B, mitotic checkpoint serine/threonine kinase)
- Sirt6 (sirtuin 6)
- Ebf1 (early B cell factor 1)
- Col5a3 (collagen, type V, alpha 3)
- Mapk8 (mitogen-activated protein kinase 8)
- Trpv1 (transient receptor potential cation channel, subfamily V, member 1)
- Gcgr (glucagon receptor)
- Pparg (peroxisome proliferator activated receptor gamma)
- Pgf (placental growth factor)
- Pdyn (prodynorphin)
- Dgat2 (diacylglycerol O-acyltransferase 2)
- B4galt1 (UDP-Gal:betaGlcNAc beta 1,4- galactosyltransferase, polypeptide 1)
- Cnot3 (CCR4-NOT transcription complex, subunit 3)
- Mbd5 (methyl-CpG binding domain protein 5)
- Gatm (glycine amidinotransferase (L-arginine:glycine amidinotransferase))
- Maf1 (MAF1 homolog, negative regulator of RNA polymerase III)
- Bag3 (BCL2-associated athanogene 3)
- Bmal1 (basic helix-loop-helix ARNT like 1)
- Lbr (lamin B receptor)
- Angptl2 (angiopoietin-like 2)
- Sik3 (SIK family kinase 3)
- Bscl2 (BSCL2 lipid droplet biogenesis associated, seipin)

Gene list: MP:0008844 decreased subcutaneous adipose tissue amount
